Organism: Homo sapiens
Source: Enrichr library Enrichr Submissions TF-Gene Coocurrence
Set type: genes that most often occur with a transcription factor in gene lists submitted by users
Resource: http://amp.pharm.mssm.edu/Enrichr

Genes (299):
ABCA1, ACTB, ADAR, ADD3, ADM, AFF1, AHNAK, AKAP12, ANXA1, ANXA2, ANXA5, APOL6, ARID5B, ARPC1B, ATF3, AURKB, B2M, BAG3, BAZ1A, BCL3, BCL6, BHLHE40, BIRC3, BST2, BTG1,
CALD1, CAPG, CASP1, CASP4, CCL2, CCL5, CCN1, CD274, CD44, CD47, CD74, CDK6, CDKN1A, CEBPB, CELSR1, CFLAR, CLIC4, CMPK2, CSF1, CSRNP1, CSTB, CTDSP2, CTSB, CTSC, CTSS,
CXCL10, CXCR4, DDIT4, DDR2, DDX21, DDX60, DHX58, DLC1, DNAJA1, DNPEP, DPYSL2, DTX3L, DUSP1, DUSP5, DUSP6, EFNA2, EGR1, EHD4, EIF2AK2, EPRS1, EPSTI1, ETS1, EZR, FAS, FLNA,
FLNB, FN1, FOS, FOSL2, FTH1, FYB1, GADD45B, GBP1, GBP2, GBP3, GBP4, GBP5, GCH1, GDF15, GRN, H1-2, HELZ2, HERC5, HERC6, HMOX1, HNRNPA2B1, HNRNPU, HOOK1, HOOK2, HSP90AA1,
HSP90AB1, HSPA1A, HSPA5, HSPA8, HSPB1, HSPH1, ICAM1, ID3, IER3, IFI16, IFI27, IFI35, IFI44, IFI44L, IFI6, IFIH1, IFIT1, IFIT2, IFIT3, IFITM1, IFITM2, IFITM3, IQGAP1, IRF1, IRF7,
IRF9, ISG15, ISG20, ITGA6, ITM2C, JUN, JUNB, KLF4, KLF6, LAP3, LAPTM5, LARP1, LCP1, LGALS1, LGALS3, LGALS3BP, LGALS9, LIMA1, LMNA, LMNB1, LRIG1, LRRFIP1, LY6E, LYN, MAP3K8,
MARCKS, MBNL1, MCL1, MKI67, MLKL, MOV10, MRPS12, MRPS7, MSN, MT2A, MTHFD2, MVP, MX1, MX2, MYC, MYD88, MYH9, MYOF, NAMPT, NCOA3, NCOA7, NDRG1, NFKBIA, NFKBIZ, NIBAN1,
NLRC5, NMI, NPPC, NT5C3A, NUPR1, OAS1, OAS2, OAS3, OASL, PABPC1, PARP10, PARP12, PARP14, PARP9, PCDHB16, PDLIM1, PDLIM5, PDPK1, PFKFB3, PFKP, PHLDA1, PIK3AP1, PIM1, PKN1, PLAUR,
PLEC, PLSCR1, PMAIP1, PML, PNPT1, POLR1G, PPM1K, PPP1R15A, PRG2, PRKCSH, PRNP, PRRC2C, PSMB10, PSMB8, PSMB9, PSME1, PSME2, PTGS2, PTPRC, PXDN, RGS2, RIGI, RNF213, RRBP1, RSAD2,
RTP4, RUNX1, S100A10, S100A11, SAMD9, SAMD9L, SAMHD1, SAT1, SDC4, SERPINB8, SERPINB9, SERPING1, SERPINH1, SGK1, SLC2A1, SLC2A3, SLC3A2, SLC7A5, SLFN5, SMIM29, SOCS3, SOD2, SP100, SP110, SPATS2L,
SPTBN1, SQSTM1, SRGN, STAT1, STAT2, STAT3, STK17B, STOM, TAGLN2, TAP1, TAP2, TAPBP, TDRD7, TENT5A, TENT5C, TES, TFRC, TGFBI, TGM2, THBS1, TIMP1, TINAGL1, TLR3, TMEM140, TMPO,
TNFAIP2, TNFAIP3, TNFSF10, TOP2A, TRAF3, TRIM14, TRIM21, TRIM25, TRIM56, TUBB, TXNIP, UBA7, UBE2L6, USP18, VIM, WARS1, XAF1, YBX3, ZBP1, ZFP36, ZFP36L1, ZFP36L2, ZNFX1, ZYX

Gene set: ZC3HAV1
